Aminoaciduria MP:0003311
Mus musculus, Enrichr library MGI Mammalian Phenotype Level 4 2024

Set type: genes associated with a phenotype
Resource: http://www.informatics.jax.org/

Genes (15):
- Akr1a1 (aldo-keto reductase family 1, member A1)
- Aprt (adenine phosphoribosyl transferase)
- Clcn5 (chloride channel, voltage-sensitive 5)
- Cltrn (collectrin, amino acid transport regulator)
- Dbt (dihydrolipoamide branched chain transacylase E2)
- Fah (fumarylacetoacetate hydrolase)
- Hnf1a (HNF1 homeobox A)
- Slc16a10 (solute carrier family 16 (monocarboxylic acid transporters), member 10)
- Slc22a5 (solute carrier family 22 (organic cation transporter), member 5)
- Slc23a1 (solute carrier family 23 (nucleobase transporters), member 1)
- Slc3a1 (solute carrier family 3, member 1)
- Slc6a19 (solute carrier family 6 (neurotransmitter transporter), member 19)
- Slc7a7 (solute carrier family 7 (cationic amino acid transporter, y+ system), member 7)
- Slc7a9 (solute carrier family 7 (cationic amino acid transporter, y+ system), member 9)
- Whamm (WAS protein homolog associated with actin, golgi membranes and microtubules)
